Cell type: Basal cell, Prostate
Species: Homo sapiens
Database: CellMarker 2.0
Cell Ontology: CL:0000646
Papers: p63 is a prostate basal cell marker and is required for prostate development. The American journal of pathology 2000 (PMID 11106548) | Cell differentiation lineage in the prostate. Differentiation; research in biological diversity 2002 (PMID 11776479) | Stabilization of beta-catenin induces lesions reminiscent of prostatic intraepithelial neoplasia, but terminal squamous transdifferentiation of other secretory epithelia. Oncogene 2002 (PMID 12037666) | Comparison of the basal cell-specific markers, 34betaE12 and p63, in the diagnosis of prostate cancer. The American journal of surgical pathology 2002 (PMID 12218572) | S100A6 (Calcyclin) is a prostate basal cell marker absent in prostate cancer and its precursors. British journal of cancer 2004 (PMID 15280928) | Differential expression of TGFbeta-stimulated clone 22 in normal prostate and prostate cancer. International journal of cancer 2005 (PMID 16106424) | Claudin-1 immunohistochemistry for distinguishing malignant from benign epithelial lesions of prostate. The Prostate 2007 (PMID 17440968) | Immunohistochemical antibody cocktail staining (p63/HMWCK/AMACR) of ductal adenocarcinoma and Gleason pattern 4 cribriform and noncribriform acinar adenocarcinomas of the prostate. The American journal of surgical pathology 2007 (PMID 17527076)
Tissue: Prostate
Condition: normal

Marker genes (7):
- Calcyclin: experiment (PMID 15280928)
- CKAP4 (cytoskeleton associated protein 4): experiment (PMID 11106548, 11776479, 12037666, 12218572, 17440968, 17527076, 20363913, 21623182, 22325142, 23112115, 25429340)
- HMWCK: experiment (PMID 17440968, 17527076)
- Keratin-14: experiment (PMID 11776479)
- Keratin-5: experiment (PMID 11776479, 12037666, 15280928, 29422309)
- TEAD1 (TEA domain transcription factor 1): experiment (PMID 19002168)
- TSC-22: experiment (PMID 16106424)
